microRNA set: chrX 50003148 50014683
Species: Homo sapiens
Database: miEAA, miRBase Cluster precursor

microRNAs (8):
- hsa-mir-188
- hsa-mir-362
- hsa-mir-500a
- hsa-mir-500b
- hsa-mir-501
- hsa-mir-502
- hsa-mir-532
- hsa-mir-660
